Gene list: FECH
Species: Homo sapiens
Database: Harmonizome dataset NURSA Protein-Protein Interactions
Description: ferrochelatase. The protein encoded by this gene is localized to the mitochondrion, where it catalyzes the insertion of the ferrous form of iron into protoporphyrin IX in the heme synthesis pathway. Mutations in this gene are associated with erythropoietic protoporphyria. Two transcript variants encoding different isoforms have been found for this gene. A pseudogene of this gene is found on chromosome 3.[provided by RefSeq, May 2010] (NCBI Entrez Gene Database, 2235)
Link: http://www.ncbi.nlm.nih.gov/gene/2235
Set type: interacting protein
Association: protein-protein associations by co-occurrence of proteins in complexes recovered using IP-MS
Measurement: protein complex by immuno-precipitation followed by mass spectrometry

Genes (4):
- KIF4A (kinesin family member 4A)
- CSTF3 (cleavage stimulation factor subunit 3)
- GRHL1 (grainyhead like transcription factor 1)
- CSTF2T (cleavage stimulation factor subunit 2 tau variant)
